Disease: 19p13.3 microduplication syndrome
Species: Homo sapiens
Database: Orphanet rare diseases and associated genes
Description: A rare, genetic, syndromic intellectual disability characterized by intrauterine growth retardation, microcephaly, hypotonia, motor and neurodevelopmental delay, speech delay, intellectual disability, and mild dysmorphic features.
Identifier: ORPHA:447980
Parent terms: is a Partial duplication of the short arm of chromosome 19 syndrome; is a Multiple congenital anomalies/dysmorphic syndrome-intellectual disability; is a Genetic multiple congenital anomalies/dysmorphic syndrome-intellectual disability

Associated genes (1):
- NFIX (nuclear factor I X): role in the phenotype, PMID:29184170
